Organism: Candida tropicalis MYA-3404
Source: Gene Ontology annotations
Aspect: molecular function
Evidence codes: IEA electronic annotation

Genes annotated directly (1):
- PYC2: enables, IEA

GO term: pyruvate carboxylase activity
Catalysis of the reaction: ATP + bicarbonate + pyruvate = ADP + 2 H+ + oxaloacetate + phosphate.
Identifier: GO:0004736
Parent terms: is a ligase activity, forming carbon-carbon bonds
